Compounds and their targets, Probes & Drugs
Organism: Homo sapiens
Each line gives the genes, then the name.

NUDT1 (biochemical pActivity 6.38; cellular pActivity 6.39) -> SCH 51344
NUDT1 (biochemical pActivity 8.23; cellular pActivity 8.06) -> TH588
NUDT1 (biochemical pActivity 9.07; cellular pActivity 7.7) -> TH287
NUDT1 (biochemical pActivity 9.3; cellular pActivity 8.52) -> PD128189
NUDT1 (cellular pActivity 4.34) -> PD005324
NUDT1 (cellular pActivity 5.57) -> Garcinone C
NUDT1 (cellular pActivity 7.28) -> PD125098
NUDT15 (inhibitor; biochemical pActivity 7.42) -> TH1760
NUDT5 (antagonist; biochemical pActivity 6.58; cellular pActivity 5.97); NUDT14 (antagonist; biochemical pActivity 6.79); BTK (cellular pActivity 6.42) -> NUDT5-IN-9
NUDT5 (biochemical pActivity 4.67) -> PF-06658607
NUDT5 (inhibitor; biochemical pActivity 7.29) -> MRK-952
NUDT5 (inhibitor; biochemical pActivity 7.54; cellular pActivity 7.14) -> TH5427
NUDT7 (inhibitor; biochemical pActivity 5.96) -> NUDT7-COV-1
OAORY_01097160 (inhibitor; covalent) -> PD194185
OAORY_01097160 (inhibitor; covalent) -> PD194187
OAORY_01097160 (inhibitor; covalent) -> PD194194
OAT (biochemical pActivity 8.38); ABAT (covalent) -> PD128601
OAT (inhibitor) -> CANALINE
OAT (inhibitor; covalent) -> PD194084
OAT (inhibitor; covalent) -> PD194945
ODC1 (biochemical pActivity 7.41) -> PD179448
ODC1 (cellular pActivity 5.44) -> PD181449
ODC1 (cellular pActivity 5.47) -> ZAPOTIN
ODC1 (cellular pActivity 5.58) -> LONCHOCARPUSONE
ODC1 (inhibitor) -> N-Pyridoxyl-Glycine-5-Monophosphate
ODC1 (inhibitor) -> Pyridoxine phosphate
ODC1 (inhibitor) -> GENETICIN
ODC1 (inhibitor; biochemical pActivity 4.89; drug target) -> EFLORNITHINE
ODC1 (inhibitor; biochemical pActivity 7.46); SLC25A21 (biochemical pActivity 5.5); SMS (biochemical pActivity 5.64) -> APA
OGA (biochemical pActivity 4.4) -> ALLOSAMIZOLINE
OGA (biochemical pActivity 5.66) -> Chitinase-IN-1
OGA (biochemical pActivity 6.22) -> PD004599
OGA (biochemical pActivity 6.57) -> PD192067
OGA (biochemical pActivity 6.62) -> ASN90
OGA (biochemical pActivity 6.72) -> PD192065
OGA (biochemical pActivity 7.16) -> PD190175
OGA (biochemical pActivity 7.32) -> (Z)-PUGNAc
OGA (biochemical pActivity 7.36; cellular pActivity 6.44) -> PD190177
OGA (biochemical pActivity 7.54; cellular pActivity 6.35) -> PD192063
OGA (biochemical pActivity 7.7; cellular pActivity 6.75) -> PD192061
